# metanephric loop of Henle development

Organism: Canis lupus familiaris
Source: Gene Ontology annotations
Aspect: biological process
Evidence codes: IEA electronic annotation

The process whose specific outcome is the progression of the metanephric loop of Henle over time, from its formation to the mature structure. The metanephric loop of Henle is a metanephric nephron tubule that connects the proximal convoluted tubule to the distal convoluted tubule in the metanephros.

Genes annotated directly (1):
- POU3F3 (POU class 3 homeobox 3): involved in, IEA

Further genes annotated to more specific terms (2):
- AQP1 (aquaporin 1)
- PKD2 (polycystin 2, transient receptor potential cation channel)

Identifier: GO:0072236
Synonyms: metanephric intermediate tubule development
Parent terms: is a loop of Henle development; is a metanephric nephron tubule development
Child terms with annotated genes: metanephric ascending thin limb development (2); metanephric descending thin limb development (1)
